Organism: Mus musculus
Source: miEAA, miRWalk GO mature

microRNAs (9):
mmu-miR-758-3p, mmu-miR-26a-5p, mmu-miR-33-5p, mmu-miR-340-5p, mmu-miR-425-5p, mmu-miR-9-5p, mmu-miR-17-5p, mmu-miR-301b-3p, mmu-miR-223-3p

microRNA set: GO0060155 platelet dense granule organization
